# cytoplasmic cyclin-dependent protein kinase holoenzyme complex

Organism: Gallus gallus
Source: Gene Ontology annotations
Aspect: cellular component
Evidence codes: IEA electronic annotation

Cyclin-dependent protein kinase (CDK) complex found in the cytoplasm.

Genes annotated directly (1):
- CDK14 (cyclin dependent kinase 14): part of, IEA

Identifier: GO:0000308
Parent terms: is a cyclin-dependent protein kinase holoenzyme complex; part of cytoplasm
